Organism: Bos taurus
Source: Gene Ontology annotations
Aspect: biological process
Evidence codes: IEA electronic annotation

Genes annotated directly (1):
- IL17A (interleukin 17A): involved in, IEA

Further genes annotated to more specific terms (49):
ANXA1, CCL11, CCL2, CCL21, CCL26, CCL27, CCL3, CCL4, CCL5, CCL8, CXADR, CXCL10, CXCL11, CXCL13, CXCL2, CXCL3, CXCL5, CXCL8, CXCL9, CXCR1, DPEP1, EDN2, EMP2, GP2, GRO1,
IL17RC, IRAK4, ITGB2, JAGN1, JAML, LOC112442293, LOC504773, P80343, PECAM1, PF4, PIK3CA, PIKFYVE, PPBP, PPIA, PPIB, PRTN3, S100A8, S100A9, SCG2, SRP54, SYK, TREM1, UMOD, WDR1

GO term: granulocyte migration
The movement of a granulocyte within or between different tissues and organs of the body.
Identifier: GO:0097530
Parent terms: is a myeloid leukocyte migration
Child terms with annotated genes: granulocyte chemotaxis (41); eosinophil migration (11); neutrophil migration (37)
